GO0051573 negative regulation of histone h3 k9 methylation
Mus musculus, miEAA, miRWalk GO mature

microRNAs (5):
- mmu-miR-124-3p
- mmu-miR-148a-3p
- mmu-miR-29a-3p
- mmu-miR-29b-3p
- mmu-miR-425-5p
